regulation of cell growth by extracellular stimulus (GO:0001560)
Rattus norvegicus, miEAA, GO Annotations indirect mature

microRNAs (2):
rno-miR-9a-5p rno-miR-145-5p
